# RNA polymerase II transcription cofactor activity (GO:0001104)

Organism: Drosophila melanogaster
Source: FlyEnrichr library GO Molecular Function 2018
Set type: genes annotated to a Gene Ontology molecular function

Genes (21):
CG42724, gro, Gug, MED1, MED10, MED14, MED17, MED18, MED21, MED24, MED26, MED30, MED4, MED7, MED8, Sin3A, skd, srl, uri, Uxt, Wbp2
